transcription by RNA polymerase II
Canis lupus familiaris, Gene Ontology annotations

The synthesis of RNA from a DNA template by RNA polymerase II (RNAP II), originating at an RNA polymerase II promoter. Includes transcription of messenger RNA (mRNA) and certain small nuclear RNAs (snRNAs).

Identifier: GO:0006366
Synonyms: transcription from Pol II promoter; transcription from RNA polymerase II promoter
Parent terms: is a DNA-templated transcription
Child terms with annotated genes: RNA polymerase II promoter clearance (5); transcription initiation at RNA polymerase II promoter (103); transcription elongation by RNA polymerase II (48); termination of RNA polymerase II transcription (10); mRNA transcription by RNA polymerase II (23); snRNA transcription by RNA polymerase II (11); transcription pausing by RNA polymerase II (3)
Aspect: biological process
Evidence codes: IBA biological aspect of ancestor; IEA electronic annotation

Genes annotated directly: involved in, IEA (51):
- A0A8I3PK34
- ARRB2 (arrestin beta 2)
- BRF2 (BRF2 RNA polymerase III transcription initiation factor subunit)
- CCDC124 (coiled-coil domain containing 124)
- CCNK (cyclin K)
- CDK12 (cyclin dependent kinase 12)
- CDK9 (cyclin dependent kinase 9)
- DDX21 (DExD-box helicase 21)
- EDN1 (endothelin 1)
- ELL3 (elongation factor for RNA polymerase II 3)
- ERCC2 (ERCC excision repair 2, TFIIH core complex helicase subunit)
- GCM1 (glial cells missing transcription factor 1)
- GCM2 (glial cells missing transcription factor 2)
- GTF2A1 (general transcription factor IIA subunit 1)
- GTF2A1L (general transcription factor IIA subunit 1 like)
- GTF2B (general transcription factor IIB)
- GTF2E1 (general transcription factor IIE subunit 1)
- GTF2E2 (general transcription factor IIE subunit 2)
- GTF2F2 (general transcription factor IIF subunit 2)
- GTF2H3 (general transcription factor IIH subunit 3)
- GTF2H4 (general transcription factor IIH subunit 4)
- GTF2I (general transcription factor IIi)
- GTF2IRD1 (GTF2I repeat domain containing 1)
- LDB1 (LIM domain binding 1)
- LHX1 (LIM homeobox 1)
- LOC102152097 (RNA polymerase II elongation factor ELL2-like)
- NFKBIZ (NFKB inhibitor zeta)
- NKX2-8 (NK2 homeobox 8)
- POLR2A (RNA polymerase II subunit A)
- POLR2C (RNA polymerase II subunit C)
- POLR2G (RNA polymerase II subunit G)
- POLR2H (RNA polymerase II, I and III subunit H)
- POLR2J (RNA polymerase II subunit J)
- PRDM4 (PR/SET domain 4)
- PRRX1 (paired related homeobox 1)
- RPAP1 (RNA polymerase II associated protein 1)
- RPL11 (ribosomal protein L11)
- SNAPC2 (small nuclear RNA activating complex polypeptide 2)
- SNAPC5 (small nuclear RNA activating complex polypeptide 5)
- SUPT3H (SPT3 homolog, SAGA and STAGA complex component)
- TAF1 (TATA-box binding protein associated factor 1)
- TAF3 (TATA-box binding protein associated factor 3)
- TAF4 (TATA-box binding protein associated factor 4)
- TAF4B (TATA-box binding protein associated factor 4b)
- TAF5L (TATA-box binding protein associated factor 5 like)
- TAF7 (TATA-box binding protein associated factor 7)
- TAF9B (TATA-box binding protein associated factor 9b)
- TBP (TATA-box binding protein)
- TBPL2 (TATA-box binding protein like 2)
- THRA (thyroid hormone receptor alpha)
- ZNF768 (zinc finger protein 768)

Genes annotated directly: involved in, IBA; IEA (5):
DRAP1 GTF2H1 GTF2H5 POLR2E POLR2L

Further genes annotated to more specific terms (151):
PPP1R10, A0A8I3QAI9, EPOP, PCID2, C5AR1, TCEANC2, SART3, SUPT5H, TCEA3, SUPT6H, LOC100688271, A0A8I3PF49, A0A8I3PNV4, RBBP5, SUPT16H, A0A8I3RZF2, CTR9, SMARCD1, SUPT4H1, OPRL1, TAF8, ELOB, WDR82, MYOCD, NELFCD,
PHF2, A0A8I3S594, WBP2, A0A8I3MZ12, SETD2, CDC73, A0A8I3PB68, EAF2, VDR, ZNHIT1, NELFA, APOBEC2, SPHK2, INTS12, SPI1, TCEA1, KAT7, EAF1, SSRP1, MYZAP, ELL, TCEANC, INTS14, TET1, RPRD1A,
CTCFL, ELL2, A0A8I3PV02, INTS11, INTS15, POLR2I, A0A8I3S9Z7, SNAPC4, RBM14, A0A8I3NL68, DPY30, FOXE3, CDK7, NCBP1, A0A8I3N2M5, GTF2A2, VPS72, TAF2, MAZ, TAF12, KDM5A, ATAD2, A0A8I3PE00, TAF5, TRMT112,
INTS2, ELOF1, BRD2, MED1, MNAT1, PCF11, INTS3, ESR1, ICE1, HLTF, A0A8I3PFZ0, A0A8I3N4M9, IWS1, ARID5B, MED8, ATF4, LEO1, RTF1, ICE2, A0A8I3N2N4, INTS13, SMARCB1, CCNH, A0A8I3PWM5, A0A8I3PPJ5,
MED18, A0A8I3P2I6, TAF9, INTS9, MEN1, SNAPC1, ASF1A, TAF10, A0A8I3PNX4, TFCP2, ATAD2B, GLYR1, KAT8, TAF6L, ATF2, EP300, USP15, INTS7, ERCC3, RPRD1B, TAF6, NCOA1, DR1, PPP1CA, A0A8I3RRI1,
EGR1, KMT2A, RAD54L2, A0A8I3NJH8, INTS5, TAF7L, TET2, PADI2, TAF11, GTF2F1, INTS8, PBRM1, XRN2, OGG1, INTS1, SCAF8, AICDA, RARA, A0A8I3NBW8, PAF1, LOC478089, SETX, MACROH2A1, A0A8I3N710, PPP2CA,
ENY2
